# mRNA processing (GO:0006397)

Organism: Caenorhabditis elegans
Source: WormEnrichr library GO Biological Process 2018
Set type: genes annotated to a Gene Ontology biological process

Genes (67):
snrp-200 lsm-5 lsm-3 nono-1 rnp-2 rnp-7 rnp-3 syf-3 sftb-2 syf-1 cmtr-2 rsp-4 cmtr-1 teg-4 prp-3 dbr-1 mog-2 sftb-6 prp-31 ubl-5 hrpa-1 rsp-7 mog-1 sap-49 mec-8
prp-6 tag-72 pir-2 spt-4 cel-1 prp-40 rsp-6 R05D3.8 rsp-5 pqn-80 grld-1 snr-2 snr-7 lsm-6 lsm-8 eftu-2 plrg-1 rnp-5 let-858 gut-2 spt-5 cids-2 cpsf-2 pir-1 ncbp-1
cwc-15 uaf-2 rsp-2 bud-13 cfim-1 prp-4 mdt-15 rsp-8 rsp-1 cids-1 ncbp-2 bud-31 phf-5 prp-9 ptb-1 snr-5 snu-13
